# schneckenbecken dysplasia

Organism: Drosophila melanogaster
Source: Alliance of Genome Resources disease annotations
Evidence codes: IEA electronic annotation

An osteochondrodysplasia that is characterized by hypoplastic iliac bones, hypoplastic vertebral bodies, short ribs and broad long bones, prenatally lethal, has material basis in homozygous or compound heterozygous mutation in the SLC35D1 gene on chromosome 1p31.

Associated genes (1):
- frc (fringe connection): implicated via orthology, IEA based on SLC35D1 (Hsa), Slc35d1 (Mmu)

Identifier: DOID:0050775
Synonyms: chondrodysplasia, lethal neonatal, with snail-like pelvis; SHNKND; SLC35D1-related disorder
Parent terms: is a osteochondrodysplasia
